positive regulation of MAP kinase activity
Caenorhabditis elegans, Gene Ontology annotations

Any process that activates or increases the frequency, rate or extent of MAP kinase activity.

Identifier: GO:0043406
Synonyms: positive regulation of mitogen activated protein kinase activity; positive regulation of mitogen-activated protein kinase activity; up regulation of MAPK activity; up-regulation of MAPK activity; upregulation of MAPK activity
Parent terms: is a regulation of MAP kinase activity; is a positive regulation of MAPK cascade; is a positive regulation of protein serine/threonine kinase activity
Aspect: biological process
Evidence codes: IGI genetic interaction; IMP mutant phenotype

Genes annotated directly (3):
- oma-1 (CCCH-type zinc finger protein oma-1): involved in, IGI with oma-2 PMID:11702779
- oma-2 (CCCH-type zinc finger protein oma-2): involved in, IGI with oma-1 PMID:11702779
- fem-3 (Sex-determination protein fem-3): involved in, IMP PMID:11702779
